LINC00491
Homo sapiens, Enrichr library lncHUB lncRNA Co-Expression

Set type: genes whose expression correlates most with the named gene across public RNA-seq samples
Resource: https://amp.pharm.mssm.edu/lnchub/

Genes (100):
BICD2, KRT6B, GLTP, TRIM29, PARD6G, PEDS1, SLC2A1, KRT17, TMEM154, KLC3, DUSP11, PLEKHG5, BMAL2, GSDMC, FZD6, SLC10A6, PERP, RAET1L, CLCA2, DENND2C, GJB3, MAPK6, FSCN1, IL36RN, ULBP2,
KRT5, IL20RB, NIPAL4, CDCA4, PKP1, KRT6C, DSC2, IRF6, WDR53, PCYT1A, DSC3, C12orf56, GJB5, N4BP1, ATP1B3, SACK1A, PRRG4, SACK1C, CERS3, IVL, SERPINB5, HES2, ZNF750, TRPV3, SFN,
CDH3, IPPK, DUSP7, LYPD3, SDR9C7, PGLYRP4, GJB7, LAD1, PGLYRP3, ADGRF4, KRT14, FAT2, LTB4R, DSG3, HAS3, RARG, GJB6, GPR87, KRT72, SPRR1B, AMMECR1, SACK1G, PPP4R1, FANCE, HCAR2,
PKP3, LTB4R2, FOXN1, KRT6A, KRT3, AHNAK2, GNA15, KRT16, TENM2, MICALL1, SOX15, BUB1B-PAK6, KRT75, FBXO45, PGM2, SLC38A2, NECTIN1, SACK1B, BNC1, GJB2, FABP5, COL7A1, SLCO6A1, DSP, TP63
